Organism: Schizosaccharomyces pombe
Source: Gene Ontology annotations
Aspect: biological process
Evidence codes: IBA biological aspect of ancestor; IEA electronic annotation

Genes annotated directly: involved in, IEA; IBA (4):
bgs3, bgs2, bgs4, bgs1

Further genes annotated to more specific terms (7):
mug9, gas5, SPOM_SPBC19C7.04C, gas2, SPOM_SPBP23A10.11C, gas4, gas1

GO term: (1->3)-beta-D-glucan biosynthetic process
The chemical reactions and pathways resulting in the formation of (1->3)-beta-D-glucans, compounds composed of glucose residues linked by (1->3)-beta-D-glucosidic bonds.
Identifier: GO:0006075
Synonyms: 1,3-beta-D-glucan biosynthetic process; 1,3-beta-glucan anabolism; 1,3-beta-glucan biosynthesis; 1,3-beta-glucan formation; 1,3-beta-glucan synthesis; beta-1,3 glucan anabolism
Parent terms: is a (1->3)-beta-D-glucan metabolic process; is a beta-glucan biosynthetic process
Child terms with annotated genes: cell wall (1->3)-beta-D-glucan biosynthetic process (11)
